Organism: Homo sapiens
Source: Harmonizome dataset HMDB Metabolites of Enzymes
Set type: metabolite
Association: protein-metabolite associations by manual literature curation
Measurement: association by literature curation

Genes (34):
- APOB (apolipoprotein B)
- SLC27A1 (solute carrier family 27 member 1)
- MOGAT3 (monoacylglycerol O-acyltransferase 3)
- MOGAT2 (monoacylglycerol O-acyltransferase 2)
- LIPE (lipase E, hormone sensitive type)
- PLB1 (phospholipase B1)
- PNLIPRP1 (pancreatic lipase related protein 1)
- DGAT1 (diacylglycerol O-acyltransferase 1)
- LIPG (lipase G, endothelial type)
- CPT1A (carnitine palmitoyltransferase 1A)
- MTTP (microsomal triglyceride transfer protein)
- MGLL (monoglyceride lipase)
- P4HB (prolyl 4-hydroxylase subunit beta)
- LIPC (lipase C, hepatic type)
- CEL (carboxyl ester lipase)
- APOA1 (apolipoprotein A1)
- CD36 (CD36 molecule (CD36 blood group))
- CPT2 (carnitine palmitoyltransferase 2)
- APOE (apolipoprotein E)
- APOC3 (apolipoprotein C3)
- PNPLA3 (patatin like domain 3, 1-acylglycerol-3-phosphate O-acyltransferase)
- PNPLA4 (patatin like domain 4, phospholipase and triacylglycerol lipase)
- CES1 (carboxylesterase 1)
- LIPA (lipase A, lysosomal acid type)
- DGAT2 (diacylglycerol O-acyltransferase 2)
- PNLIPRP2 (pancreatic lipase related protein 2 (gene/pseudogene))
- CPT1B (carnitine palmitoyltransferase 1B)
- CETP (cholesteryl ester transfer protein)
- MOGAT1 (monoacylglycerol O-acyltransferase 1)
- LPL (lipoprotein lipase)
- APOA4 (apolipoprotein A4)
- PNLIP (pancreatic lipase)
- APOA5 (apolipoprotein A5)
- LIPF (lipase F, gastric type)

Gene list: TG(18:4(6Z,9Z,12Z,15Z)/20:3(5Z,8Z,11Z)/18:4(6Z,9Z,12Z,15Z))
Link: http://www.hmdb.ca/metabolites/HMDB55429
